Organism: Homo sapiens
Source: Enrichr library Rummagene transcription factors
Set type: gene sets mined from supplementary tables of open-access papers
Resource: https://rummagene.com/

Genes (423):
DLGAP5, CADPS2, FZD4, LRP10, GINS1, NR2F1, DEK, GAS1, FRY, ARL2, SSX2B, DHRS13, KIF23, CD83, NCAPG2, HIPK1, CLU, UCP2, ZC3H13, KIFC1, SHANK2, RRM1, ROBO2, H4C9, PTTG3P,
GALNT7, CCNA2, FZD8, KMO, HSD17B8, SIKE1, DOCK2, SORD, SSX4B, ACKR3, CPNE4, LRFN5, MICOS13, MARVELD1, TNNT2, TMEFF2, ZCCHC18, MCM6, MEIS1, SKA2, FRMD3, RANGRF, SH3GL3, NCKAP1L, TRIB1,
MGAT4C, H4C1, PTTG2, TYMS, PCDH11Y, MBD3L3, CDKN2C, POLA1, EBPL, POU4F2, LBH, CCDC34, PARM1, ATAD2, DIAPH3, OCLN, RNF182, CDCA8, AP2M1, SGO2, HSPB8, FUCA1, CNN2, KCNS3, NR4A3,
TTK, SQOR, IRS2, TRPM4, DDB2, PCDH20, ADRB3, BRCA2, JPH1, STEAP2, VWA5A, ZCCHC12, FAS, PRKCB, TMEM47, FAM43A, ANKRD29, MATN2, H4C5, KIF4B, TMEM97, MCM5, H4C6, HNMT, H4C4,
BHLHE22, AP4B1, ADM, SSX4, NDST4, SCNN1G, SMC4, EPB41L2, RIDA, CLMP, SLC35F3, ANLN, OLFML3, FOS, RACGAP1, NT5DC1, NEB, BUB1B, HMGA1, BDP1, BARD1, ZNF106, MASTL, LACTB2, EPB41,
RHOH, MCM10, AKR1C4, CPS1, H4C13, PAM, SMIM3, MBD3L2B, EPDR1, CDH8, KIF4A, NOL4, UHRF1, MED25, CADM2, ENPP2, NTNG1, LIG1, CDC45, PCDH7, KIRREL1, FADS3, FRZB, SLFN11, HOXD11,
NDUFA3, AFF1, AKR1C2, IMPDH2, MKI67, PITX2, SPC25, CALCA, PBK, BUB1, RFC4, CLGN, ADGRB3, CDH4, HOXD10, STIL, STEAP1B, LMO3, CCNB1, CHAF1A, BACE2, GMNN, NPY1R, PLEKHA7, MCM3,
MGARP, H4C11, FBXO5, ISM2, SSX1, FREM1, RWDD1, MYBL2, CTSH, H4C14, H4C12, FADS1, RFC5, STAMBPL1, SALL1, MTFR2, FAM111A, MFAP4, TRIM69, BMP2, FLRT3, VRK1, AKR1C1, GBP2, IL1RAP,
PDZRN4, DDIT4L, MAFB, RRM2, SLC5A6, NKX2-2, SSX6P, CKS1B, CES1P1, KIT, KCNE3, NANOS1, OLFML2A, CKS2, SLC24A3, H2BC5, TAFA2, MYCN, BNC1, SSX8P, CDC20B, GBP3, GUSB, PIR, MAPT,
SMOC2, CLSTN2, CUX2, SLIT2, GATA2, NR0B1, TROAP, CCNB2, SSX7, HS6ST1, DKK2, ENPP1, SNX18, ARRDC3, DAB1, RGS5, NDST3, H4C8, BCL11B, DCLRE1B, ITIH3, LDB2, PCDH11X, RNASEH2A, AASS,
TRDN, GRP, SSX3, NGFR, TRPC4, LIN28B, SLFN13, KNTC1, DAPK2, ABHD6, SYNPR, EMP2, DYNC2I2, LSAMP, CDCA5, ORC6, CKAP2, PAQR5, CRYGS, ATP1A1, KIF20A, CA14, TAFA5, CCND1, DNER,
PTTG1, SUV39H2, POC1A, BIRC5, ITGB2, SDK1, OTX2, AMER2, ZIC1, AKR1C3, H4C15, HMCN1, ANXA3, BHLHE41, RAD51AP1, ARHGAP11A, ZWINT, METTL8, HCLS1, MBD3L5, SLC26A2, GINS2, SPATA13, EPHA3, SKP2,
TEX15, TMEM200B, FEN1, SMN2, CPEB2, FGF14, HSD17B2, SMN1, SSX5, TMEM71, NUDT1, RGS1, KIF15, NPY, RAPH1, CENPU, PPP1R1A, SH2B3, PRSS35, ABI3BP, EZH2, NELL2, KAT2B, DAPK1, COCH,
DPP6, SSX2, SLC17A7, EGR2, APCDD1, USP1, HCFC1R1, TOR1B, CDCA3, CAPN6, ATP6V0E2, ACTN2, LGALS1, EXO1, DOK6, TFEC, MELK, UBE2C, H4C2, DUT, MBD3L2, SCN1A, FNBP1, TACC3, ARHGEF6,
ABCB6, SSX9P, AURKA, CDC20, SLAIN1, ZIC2, MRPL57, KNL1, ITM2A, NUSAP1, LRATD2, OIP5, GKN1, DSCC1, CAV2, RNF144B, UBE2T, RBM11, EPHA4, GMPR2, NEK11, ALK, ZWILCH, GBP1, SYDE2,
AP1S3, AARS1, H4C3, PCLAF, H4C16, PRC1, KLHL13, PCDH17, MBD3L4, STEAP1, KRT17, RPL39L, ZRANB3, CYYR1, FANCD2, CENPN, TNFAIP6, SLC35F1, CTTNBP2, LHFPL6, CDH12, JAKMIP2, PIMREG, DLG2, CDT1,
DUSP26, CES1, LRRC4C, CNTN1, CIP2A, EFNB2, DAG1, TRIP13, MRGPRF, REEP1, HELLS, FZD1, TWIST1, NHLH2, SLC35A4, GINS3, CNTN6, STXBP6, SLITRK5, GRK5, TOP2A, ASPM, LDHA

Set: PMC5325343-oncotarget-07-63003-s002.xlsx-Supplementary Table 1-Supplementary Table 1 Genes Upregulated By EWS-FLI1 In The Gordon Et Al Data Set FLI1
Study: PMC5325343
